Organism: Homo sapiens
Source: Harmonizome dataset HMDB Metabolites of Enzymes
Set type: metabolite
Association: protein-metabolite associations by manual literature curation
Measurement: association by literature curation

Genes (8):
- ACP6 (acid phosphatase 6, lysophosphatidic)
- AGK (acylglycerol kinase)
- ENPP6 (ectonucleotide pyrophosphatase/phosphodiesterase 6)
- LIPE (lipase E, hormone sensitive type)
- MGLL (monoglyceride lipase)
- MOGAT1 (monoacylglycerol O-acyltransferase 1)
- MOGAT2 (monoacylglycerol O-acyltransferase 2)
- MOGAT3 (monoacylglycerol O-acyltransferase 3)

Gene list: MG(24:0/0:0/0:0)
Link: http://www.hmdb.ca/metabolites/HMDB11588
